Organism: Homo sapiens
Source: Harmonizome dataset HMDB Metabolites of Enzymes
Set type: metabolite
Association: protein-metabolite associations by manual literature curation
Measurement: association by literature curation

Genes (7):
- ACSM1 (acyl-CoA synthetase medium chain family member 1)
- ACSM2A (acyl-CoA synthetase medium chain family member 2A)
- ACSM2B (acyl-CoA synthetase medium chain family member 2B)
- ACSM3 (acyl-CoA synthetase medium chain family member 3)
- ACSM4 (acyl-CoA synthetase medium chain family member 4)
- ACSM5 (acyl-CoA synthetase medium chain family member 5)
- ACSM6 (acyl-CoA synthetase medium chain family member 6)

Gene list: Pelargonic acid
Link: http://www.hmdb.ca/metabolites/HMDB00847
